Organism: Drosophila melanogaster
Source: Gene Ontology annotations
Aspect: biological process
Evidence codes: IGI genetic interaction

Genes annotated directly (1):
- Trim9 (Tripartite motif containing 9): involved in, IGI with Uch, Pink1 PMID:34244144

GO term: negative regulation of glycolytic process
Any process that stops, prevents, or reduces the frequency, rate or extent of glycolysis.
Identifier: GO:0045820
Synonyms: down regulation of glycolysis; down-regulation of glycolysis; downregulation of glycolysis
Parent terms: is a regulation of glycolytic process; is a negative regulation of purine nucleotide catabolic process; is a negative regulation of carbohydrate metabolic process; is a negative regulation of ATP metabolic process
Regulates: negatively regulates glycolytic process
